Organism: Homo sapiens
Source: Probes & Drugs

Targets (7):
- ADORA1 (adenosine A1 receptor): biochemical pActivity 5.72
- ADORA2A (adenosine A2a receptor): biochemical pActivity 5.8
- ADORA2B (adenosine A2b receptor): biochemical pActivity 5.1
- PDE4A (phosphodiesterase 4A): biochemical pActivity 4.97
- PDE4B (phosphodiesterase 4B): biochemical pActivity 4.97
- PDE4C (phosphodiesterase 4C): biochemical pActivity 4.97
- PDE4D (phosphodiesterase 4D): biochemical pActivity 4.97

Compound: PD179605
